# DOXACURIUM CHLORIDE

Organism: Homo sapiens
Source: Harmonizome dataset DGIdb Drug Targets 2026
Set type: drug
Association: protein-drug associations by data aggregation and curation
Measurement: association by data aggregation

The dichloride salt of doxacurium. It is a mixture of the (1R,2S,1'S,2'R), (1R,2S,1'R,2'S) and (1S,2R,1'S,2'R) stereoisomers (a meso isomer and two enantiomers, respectively) of 2,2'-[(1,4-dioxobutane-1,4-diyl)bis(oxypropane-3,1-diyl)]bis[6,7,8-trimethoxy-2-methyl-1-(3,4,5-trimethoxybenzyl)-1,2,3,4-tetrahydroisoquinolinium] dichloride, all of which are in a trans configuration at the 1 and 2 positions of the tetrahydroisoquinolinium rings. A competitive neuromuscular blocker, it is used to provide muscle relaxation in general anaesthesia and to facilitate mechanical ventilation in patients in intensive care. (Chemical Entities of Biological Interest Ontology, CHEBI_4707)

Genes (2):
- CHRNA2 (cholinergic receptor nicotinic alpha 2 subunit)
- CHRM2 (cholinergic receptor muscarinic 2)

Link: https://dgidb.org/results?searchType=drug&searchTerms=DOXACURIUM CHLORIDE
